Organism: Pseudomonas aeruginosa PAO1
Source: Gene Ontology annotations
Aspect: biological process
Evidence codes: IMP mutant phenotype

Genes annotated directly (1):
- fiuA (ferrichrome receptor FiuA): involved in, IMP PMID:16484199; IMP PMID:20047910

GO term: ferrichrome import into cell
A process in which ferrichrome is transported into the cell by specific cell surface receptors. Ferrichromes are any of a group of growth-promoting Fe(III) chelates formed by various genera of microfungi. They are homodetic cyclic hexapeptides made up of a tripeptide of glycine (or other small neutral amino acids) and a tripeptide of an N'acyl-N4-hydroxy-L-ornithine.
Identifier: GO:0042928
Parent terms: is a ferric-hydroxamate import into cell; is a nitrogen compound transport
